DNA topoisomerase (TOP)
Therapeutic Target Database, clinical trial target



Drugs by highest clinical status
Phase 3: Karenitecin (inhibitor)
Phase 2: Icofungipen (inhibitor)
Investigative: N*4*-Benzyl-6-chloro-pyrimidine-2,4-diamine (inhibitor); 5-Bromo-6-p-tolylamino-1H-pyrimidine-2,4-dione (inhibitor); 6-Benzylamino-1H-pyrimidine-2,4-dione (inhibitor); 6-(3-Bromo-phenylamino)-1H-pyrimidine-2,4-dione (inhibitor); 6-(Indan-5-ylamino)-1H-pyrimidine-2,4-dione (inhibitor); 6-Benzylamino-5-bromo-1H-pyrimidine-2,4-dione (inhibitor); 2-Amino-6-(indan-5-ylamino)-3H-pyrimidin-4-one (inhibitor); 6-Benzylamino-5-iodo-1H-pyrimidine-2,4-dione (inhibitor); 6-(Naphthalen-2-ylamino)-1H-pyrimidine-2,4-dione (inhibitor); 3-(9-Acridinylamino)-5-(hydroxymethyl)aniline (AHMA) (inhibitor); 6-(3-Iodo-phenylamino)-1H-pyrimidine-2,4-dione (inhibitor); 6-p-Tolylamino-1H-pyrimidine-2,4-dione (inhibitor); 6-(3-Ethyl-phenylamino)-1H-pyrimidine-2,4-dione (inhibitor); TOPOSTATIN (inhibitor)
